Stk38
Mus musculus, miEAA, miRTarBase mature

microRNAs (4):
mmu-miR-149-5p mmu-miR-15a-5p mmu-miR-24-3p mmu-miR-425-5p
